BMPR2 (Homo sapiens): relations recorded in curated interaction databases

BMPR2 interacts with ACTR8 (HPRD) [PMID 15188402]; ACVR1 (IntAct/BioGRID) [PMID 7791754, 7890683, 28514442]; ACVR1B (BioGRID) [PMID 7791754]; ACVR2A (BioGRID) [PMID 23967299]; ARMH4 (IntAct/BioGRID) [PMID 28514442]; ARSA (HPRD) [PMID 15188402]; BLM (IntAct) [PMID 15188402]; BMP10 (BioGRID) [PMID 22718755]; BMP2 (IntAct/DIP/BioGRID/HPRD) [PMID 7791754, 10712517, 10880444, 24337809, 25938661]; BMP4 (DIP/BioGRID/HPRD) [PMID 7644468, 7673243, 12045205, 28126904]; BMP6 (BioGRID/HPRD) [PMID 10504300, 11401330]; BMP7 (DIP/BioGRID/HPRD) [PMID 7644468, 7791754]; BMPR1A (DIP/BioGRID/HPRD) [PMID 7791754, 10712517]; BMPR1B (BIND/BioGRID/HPRD) [PMID 7791754, 10712517, 15761153]; C4BPA (HPRD) [PMID 15188402]; CAV1 (BioGRID) [PMID 15657086]; CCDC89 (HPRD) [PMID 15188402]; CD83 (IntAct/BioGRID) [PMID 28514442, 33961781]; CDC42 (BioGRID) [PMID 31871319]; CDH1 (BioGRID) [PMID 25468996]; CDH5 (BioGRID) [PMID 26598555]; CDK7 (BioGRID) [PMID 36042349]; CES1 (HPRD) [PMID 15188402]; CES3 (BioGRID) [PMID 15188402]; CRIPTO (BioGRID) [PMID 28126904].
BMPR2 interacts with CRYAB (BioGRID/HPRD) [PMID 15188402]; CTBP1 (HPRD) [PMID 15188402]; DES (BioGRID) [PMID 33961781]; DYNLT1 (BioGRID/HPRD) [PMID 14583445, 31578224]; ENG (BioGRID) [PMID 23967299]; FHL2 (BioGRID) [PMID 19265191]; FOXL1 (HPRD) [PMID 15188402]; FRS3 (BioGRID/HPRD) [PMID 15188402]; FST (BioGRID) [PMID 16198295]; GCGR (BioGRID) [PMID 15188402]; GDF2 (BioGRID) [PMID 17311849, 22718755]; GDF5 (IntAct/BioGRID/HPRD) [PMID 9525338, 19229295]; GDF6 (BioGRID/HPRD) [PMID 9525338]; GDF9 (BioGRID/HPRD) [PMID 12135884]; HNRNPL (BioGRID) [PMID 28611215]; HNRNPR (HPRD) [PMID 15188402]; HRAS (IntAct/BioGRID) [PMID 30194290]; HSCB (IntAct) [PMID 24606901]; INHBA (BioGRID) [PMID 24018044]; INHBB (BioGRID) [PMID 28126904]; KCNE3 (BioGRID) [PMID 33961781]; KIT (BioGRID) [PMID 16155937]; KRAS (IntAct/BioGRID) [PMID 30194290]; LIMK1 (BioGRID/HPRD) [PMID 12963706]; LMX1A (HPRD) [PMID 15188402].
BMPR2 interacts with LRRIQ1 (IntAct/BioGRID) [PMID 28514442, 33961781]; LSM10 (HPRD) [PMID 15188402]; LSP1 (HPRD) [PMID 15188402]; MAP3K8 (HPRD) [PMID 15188402]; MAPK8 (IntAct/BioGRID) [PMID 21900206]; MARCHF1 (BioGRID) [PMID 33961781]; MERTK (HPRD) [PMID 15188402]; MIB1 (BioGRID) [PMID 33961781]; MOS (HPRD) [PMID 15188402]; MRAP2 (IntAct/BioGRID) [PMID 28514442, 33961781]; MYH11 (BioGRID) [PMID 33961781]; NBEA (HPRD) [PMID 15188402]; NOP56 (HPRD) [PMID 15188402]; NRAS (IntAct/BioGRID) [PMID 30194290]; NRSN1 (BioGRID) [PMID 33961781]; OC90 (HPRD) [PMID 15188402]; PDZRN3 (HPRD) [PMID 15188402]; PMPCA (HPRD) [PMID 15188402]; PPP1CC (BioGRID) [PMID 23080069]; PRKCB (HPRD) [PMID 15188402]; PRKG1 (IntAct) [PMID 19424179]; PYCARD (IntAct/BioGRID) [PMID 24407287]; RABGGTA (HPRD) [PMID 15188402]; RAC1 (BioGRID) [PMID 31871319]; RAC2 (BioGRID) [PMID 31871319].
BMPR2 interacts with RAC3 (BioGRID) [PMID 31871319]; RHOA (BioGRID) [PMID 31871319]; RHOB (BioGRID) [PMID 31871319]; RHOC (BioGRID) [PMID 31871319]; RHOD (BioGRID) [PMID 31871319]; RHOF (BioGRID) [PMID 31871319]; RHOG (BioGRID) [PMID 31871319]; RHOH (BioGRID) [PMID 31871319]; RHOJ (BioGRID) [PMID 31871319]; RHOQ (BioGRID) [PMID 31871319]; RHOU (BioGRID) [PMID 31871319]; RHOV (BioGRID) [PMID 31871319]; RND1 (BioGRID) [PMID 31871319]; RND2 (BioGRID) [PMID 31871319]; RND3 (BioGRID) [PMID 31871319]; RNF11 (IntAct/BioGRID) [PMID 28514442]; RNF149 (BioGRID) [PMID 33961781]; RUSF1 (IntAct/BioGRID) [PMID 28514442]; SMAD6 (BioGRID) [PMID 20663871]; SMAD7 (BioGRID) [PMID 20663871]; SMURF1 (BioGRID) [PMID 31578224]; SORBS3 (HPRD) [PMID 15188402]; SULT1E1 (HPRD) [PMID 15188402]; TGFBR1 (BIND/BioGRID) [PMID 7791754, 7890683, 15761153]; TGOLN2 (BioGRID) [PMID 35696571].
BMPR2 interacts with TOPBP1 (HPRD) [PMID 15188402]; TRIB3 (BioGRID) [PMID 17576816]; TRPC1 (HPRD) [PMID 15188402]; TSR1 (BioGRID) [PMID 7791754]; TUBB (IntAct/BioGRID/HPRD) [PMID 15188402]; TUBB4A (HPRD) [PMID 15188402]; VIRMA (BioGRID) [PMID 29507755]; XIAP (BioGRID) [PMID 19782107]; YWHAE (IntAct) [PMID 36931259].